Organism: Homo sapiens
Source: DSigDB
Evidence: text mining of abstracts

Genes named with it (1):
- AKR1B1 (aldo-keto reductase family 1 member B): PMID 22514014, 24013142, 22734619, 19836445, 19833195

Compound: LINURON
